Organism: Rattus norvegicus
Source: Rat Genome Database disease ontology annotations
Evidence codes: ISO sequence orthology

Genes annotated directly (2):
- Il10 (interleukin 10): ISO PMID:21357402
- Nhej1 (nonhomologous end-joining factor 1): ISO from OMIA PMID:10701187

Further genes annotated to more specific terms (61):
- Adipoq (adiponectin, C1Q and collagen domain containing)
- Aoc3 (amine oxidase, copper containing 3)
- Best1 (bestrophin 1)
- Bmp4 (bone morphogenetic protein 4)
- C2 (complement C2)
- C5 (complement C5)
- Ccl2 (C-C motif chemokine ligand 2)
- Ccr2 (C-C motif chemokine receptor 2)
- Ccr3 (C-C motif chemokine receptor 3)
- Cfb (complement factor B)
- Cfh (complement factor H)
- Chm (CHM Rab escort protein)
- Col2a1 (collagen type II alpha 1 chain)
- Crp (C-reactive protein)
- Dll4 (delta like canonical Notch ligand 4)
- Eif1ax (eukaryotic translation initiation factor 1A, X-linked)
- Eln (elastin)
- F7 (coagulation factor VII)
- Fgf2 (fibroblast growth factor 2)
- Flt1 (Fms related receptor tyrosine kinase 1)
- Gli1 (GLI family zinc finger 1)
- Gucy2e (guanylate cyclase 2E)
- Hgf (hepatocyte growth factor)
- Hif1a (hypoxia inducible factor 1 subunit alpha)
- Htra1 (HtrA serine peptidase 1)
- Icam1 (intercellular adhesion molecule 1)
- Ifng (interferon gamma)
- Igf1r (insulin-like growth factor 1 receptor)
- Ikbkb (inhibitor of nuclear factor kappa B kinase subunit beta)
- Il2 (interleukin 2)
- Il6 (interleukin 6)
- Itgav (integrin subunit alpha V)
- Jam3 (junctional adhesion molecule 3)
- Kdr (kinase insert domain receptor)
- Kif11 (kinesin family member 11)
- Lep (leptin)
- Loxl1 (lysyl oxidase-like 1)
- Mmp13 (matrix metallopeptidase 13)
- Mmp2 (matrix metallopeptidase 2)
- Mmp9 (matrix metallopeptidase 9)
- Nrl (neural retina leucine zipper)
- Oat (ornithine aminotransferase)
- Plk4 (polo-like kinase 4)
- Prph2 (peripherin 2)
- Ptch1 (patched 1)
- Rims1 (regulating synaptic membrane exocytosis 1)
- RT1-CE13 (RT1 class I, locus CE13)
- Serpine1 (serpin family E member 1)
- Serpinf1 (serpin family F member 1)
- Slc7a2 (solute carrier family 7 member 2)
- Smo (smoothened, frizzled class receptor)
- Sod1 (superoxide dismutase 1)
- Stat3 (signal transducer and activator of transcription 3)
- Tlr2 (toll-like receptor 2)
- Topors (TOP1 binding arginine/serine rich protein, E3 ubiquitin ligase)
- Tubgcp4 (tubulin gamma complex component 4)
- Tubgcp6 (tubulin gamma complex component 6)
- Tymp (thymidine phosphorylase)
- Tyr (tyrosinase)
- Vegfa (vascular endothelial growth factor A)
- Vegfb (vascular endothelial growth factor B)

Disease: choroid disease
An uveal disease that is located in the choroid.
Identifier: DOID:1417
Synonyms: choroidal disease; choroid diseases
Parent terms: is a uveal disease
Child terms with annotated genes: autosomal dominant vitreoretinochoroidopathy (1); choroiditis (7); gyrate atrophy (3); Choroid Neoplasms (1); Choroidal Neovascularization (46); Microcephaly and Chorioretinopathy (4); choroidal sclerosis (2); Choroideremia (3)
